dermatomyositis
Homo sapiens, Harmonizome dataset DISEASES Text-mining Gene-Disease Association Evidence Scores

A myositis and is_a dermatitis that results_in inflammation located_in muscle and located_in skin. The disease may result from either a viral infection or an autoimmune reaction.. A subacute or chronic inflammatory disease of muscle and skin, marked by proximal muscle weakness and a characteristic skin rash. The illness occurs with approximately equal frequency in children and adults. The skin lesions usually take the form of a purplish rash (or less often an exfoliative dermatitis) involving the nose, cheeks, forehead, upper trunk, and arms. The disease is associated with a complement mediated intramuscular microangiopathy, leading to loss of capillaries, muscle ischemia, muscle-fiber necrosis, and perifascicular atrophy. The childhood form of this disease tends to evolve into a systemic vasculitis. Dermatomyositis may occur in association with malignant neoplasms. (From Adams et al., Principles of Neurology, 6th ed, pp1405-6) (Experimental Factor Ontology, EFO_0000398)

Set type: disease
Association: gene-disease associations from automated text-mining of biomedical literature
Measurement: association by text-mining

Genes (258):
HARS1, PIK3C2A, TRIM24, HSPG2, TARS2, AARS1, RO60, MUC1, TRIM21, HLA-DQA1, SNRNP70, CD4, HLA-B, TMEM11, TNF, IFIH1, TARS1, TRIM33, GARS1, TNFRSF1B, LAMP3, MX1, CRP, ICAM1, CHD4,
MB, NARS1, IL1A, MORC3, HLA-DMA, CHST11, CD79A, GOT1, INSL6, POMC, PRF1, CD68, CCL2, IL17A, CLEC4C, GOT2, VCAM1, SMARCA4, ISG15, CMAS, CCL21, DDX60, HLA-DQA2, SMARCA2, CCL19,
GTF2F1, DMD, IL1B, SKIC8, VWF, NCAM1, ASB9, FTL, FTH1, SFTPD, LILRP1, PMS1, HLA-DRB1, ANGPTL2, HMGB1, CYCS, IL15, TLR3, KRT34, TCN2, TNFSF13B, SAE1, CXCL10, PAX7, C1D,
CXCR3, SEPHS1, CD19, UBA2, ZBTB14, PLCL1, TRIM71, HOXC11, HERC5, DMBX1, HLA-A, HLA-C, CXCL9, DDX19B, CHSY1, SKIC2, ZFAT, CD163, KIF4A, STX17, EEF1A1, IL2RA, STAT4, CD276, RPL14,
CAND1, CELF4, S100A9, RMI2, IRF7, CD59, TNNT2, CCL20, SSNA1, HSPA14, SELE, GCNA, ANKS1A, PSIP1, BLK, CCL4, TNMD, IFNA1, HSPD1, HOXD4, IFIT3, STAT1, PLXND1, CCL3, IL6,
HSP90AA1, F8, TGFB1, IL18, SYT7, HYLS1, CHD3, UTRN, GZMB, IL2, SRP72, HOXD3, CKLF, HLA-E, MYOD1, CD1C, CENPB, CD40, SARDH, TNFRSF12A, CD83, CPLX1, ADAM19, THBS1, TRIM28,
SYNM, CXCL13, IFNG, SPP1, STN1, HMGB3, FCER1A, HOXB1, ALPG, ALPP, ALPL, ANGPTL4, PDLIM7, PSMB8, FAM167A, RPA2, SMUG1, CENPC, CAST, CD180, IDH3G, GEMIN4, THBD, TGM2, CIDEC,
IDH3A, FSTL1, DNASE1L3, FBN1, TOP1, MAG, IFNL2, CCL23, DDX20, IDH3B, CCL18, CCL17, HLA-DQB3, IBSP, SEPTIN1, NT5C1A, TLR9, CXCL12, COIL, EMX2, CD244, CST7, ARHGEF1, SPTB, CXCR5,
ILF3, AJAP1, USP18, FOXP3, CD207, HBA2, TLR7, ICOSLG, MPO, ISG20, MRC1, ANGPTL3, CD40LG, HLA-DPB1, ACP3, CXCL11, CD1B, CX3CL1, DSG3, CCR7, ALX4, NMS, WRAP73, PEG3, ACAA1,
ANO5, OR10T2, IARS1, FST, ADAM10, MIR133B, TGFB2, CD22, HBA1, RIGI, MCAM, THBS4, TXNDC9, C4A, MEPE, SYNE1, SEBOX, SPARC, LGALS9, NRCAM, VAPA, AHSG, MGP, IL1RN, TNFRSF21,
S100A12, HSF4, IL21, CD69, FBXO32, TNFRSF11B, ATG5, BCL2
